Disease: osteogenesis imperfecta type 2
Species: Xenopus laevis
Database: Alliance of Genome Resources disease annotations
Description: An osteogenesis imperfecta that is characterized by bone fragility and perinatal lethality and has material basis in dominantly inherited mutations in the COL1A1 gene on chromosome 17q21.33 or the COL1A2 gene on chromosome 7q21.3.
Identifier: DOID:0110341
Synonyms: OI2; OIC; OI type 2; OI type II; osteogenesis imperfecta congenita; osteogenesis imperfecta congenita, perinatal lethal form
Parent terms: is a autosomal dominant disease; is a osteogenesis imperfecta
Evidence codes: IEA electronic annotation

Associated genes (4):
- col1a1.L (collagen, type I, alpha 1 L homeolog): implicated via orthology, IEA based on COL1A1 (Hsa)
- col1a1.S (collagen, type I, alpha 1 S homeolog): implicated via orthology, IEA based on COL1A1 (Hsa)
- col1a2.L (collagen type I alpha 2 L homeolog): implicated via orthology, IEA based on COL1A2 (Hsa)
- col1a2.S (collagen type I alpha 2 S homeolog): implicated via orthology, IEA based on COL1A2 (Hsa)
